Ankfy1
Mus musculus, miEAA, NPInter mature

microRNAs (12):
- mmu-miR-103-3p
- mmu-miR-106a-5p
- mmu-miR-106b-3p
- mmu-miR-107-3p
- mmu-miR-17-3p
- mmu-miR-1966-5p
- mmu-miR-20a-3p
- mmu-miR-20b-3p
- mmu-miR-298-5p
- mmu-miR-6383
- mmu-miR-692
- mmu-miR-93-3p
